STEARIC ACID
Homo sapiens, Probes & Drugs

Targets (15):
- ACHE (acetylcholinesterase (Yt blood group)): biochemical pActivity 5.36
- ALOX15 (arachidonate 15-lipoxygenase): biochemical pActivity 4.4
- ESR1 (estrogen receptor 1): biochemical pActivity 4.79
- FABP4 (fatty acid binding protein 4): biochemical pActivity 4.1
- HDAC11 (histone deacetylase 11): biochemical pActivity 5.92
- HSD17B10 (hydroxysteroid 17-beta dehydrogenase 10): biochemical pActivity 4.6
- KMT2A (lysine methyltransferase 2A): biochemical pActivity 4.45
- MEN1 (menin 1): biochemical pActivity 4.45
- PDE3A (phosphodiesterase 3A): biochemical pActivity 5.51
- PDE4A (phosphodiesterase 4A): biochemical pActivity 5.18
- PPARA (peroxisome proliferator activated receptor alpha): biochemical pActivity 5.96; cellular pActivity 4.4
- PPARD (peroxisome proliferator activated receptor delta): biochemical pActivity 5.22
- PPARG (peroxisome proliferator activated receptor gamma): biochemical pActivity 4.52
- PTPN1 (protein tyrosine phosphatase non-receptor type 1): biochemical pActivity 5.64
- TSHR (thyroid stimulating hormone receptor): biochemical pActivity 5.0
